Organism: Rattus norvegicus
Source: Rat Genome Database Pathway Ontology annotations
Evidence codes: IDA direct assay; IMP mutant phenotype; ISO sequence orthology

Genes annotated directly (4):
- Alox5ap (arachidonate 5-lipoxygenase activating protein): IDA PMID:2300173; ISO PMID:18945963
- Alox5 (arachidonate 5-lipoxygenase): IMP PMID:7665580; ISO PMID:17517102
- Ltc4s (leukotriene C4 synthase): ISO PMID:17517102
- Lta4h (leukotriene A4 hydrolase): ISO PMID:17517102

Pathway: leukotriene metabolic pathway
Those metabolic reactions involved in the synthesis, utilization and/or degradation of leukotrienes - a class of eicosanoids whose effects include vasoconstriction and bronchoconstriction.
Identifier: PW:0000464
Parent terms: is a lipoxygenase mediated pathway of arachidonic acid metabolism; is a eicosanoid metabolic pathway
